GO term: proteasome complex
Species: Aspergillus nidulans FGSC A4
Database: Gene Ontology annotations
Description: A large multisubunit complex which catalyzes protein degradation, found in eukaryotes, archaea and some bacteria. In eukaryotes, this complex consists of the barrel shaped proteasome core complex and one or two associated proteins or complexes that act in regulating entry into or exit from the core.
Identifier: GO:0000502
Synonyms: proteasome
Parent terms: is a intracellular protein-containing complex; is a endopeptidase complex
Child terms with annotated genes: proteasome core complex (15); proteasome accessory complex (20)
Aspect: cellular component
Evidence codes: IBA biological aspect of ancestor; IEA electronic annotation

Genes annotated directly (1):
- ANIA_01245 (proteasome regulatory particle lid subunit SEM1): part of, IBA; IEA

Genes annotated directly: part of, IEA (28):
ANIA_10020, ANIA_06988, ANIA_02213, rpt3, ANIA_10519, ANIA_05793, pre6, pup1, pre8, ANIA_01922, prs2, ANIA_01700, pup3, pre3, ANIA_04492, pre5, ANIA_04236, ANIA_10337, pre1, ANIA_03716, rpt1, pre9, pre2, pre4, rpt4,
rpnL, rpn8, pup2

Further genes annotated to more specific terms (6):
ANIA_00557, ANIA_01167, ANIA_03493, ANIA_04775, ANIA_07579, prs3
